positive regulation of calcium ion import
Xenopus tropicalis, Gene Ontology annotations

Any process that increases the rate, frequency, or extent of the directed movement of calcium ions into a cell or organelle.

Identifier: GO:0090280
Parent terms: is a positive regulation of calcium ion transport; is a regulation of calcium ion import
Regulates: positively regulates calcium ion import
Aspect: biological process
Evidence codes: IBA biological aspect of ancestor

Genes annotated directly (3):
- lgals3 (lectin, galactoside-binding, soluble, 3): involved in, IBA
- LOC100496148 (galectin-4): involved in, IBA
- LOC116406955 (galectin-3-like): involved in, IBA
